inorganic anion import across plasma membrane
Bos taurus, Gene Ontology annotations

The directed movement of inorganic anions from outside of a cell, across the plasma membrane and into the cytosol.

Identifier: GO:0098658
Synonyms: inorganic anion import into cell
Parent terms: is a inorganic anion transport; is a inorganic ion import across plasma membrane
Aspect: biological process
Evidence codes: IEA electronic annotation

Genes annotated directly (1):
- SLC6A1 (solute carrier family 6 member 1): involved in, IEA
